viral translational termination-reinitiation
Rattus norvegicus, Gene Ontology annotations

A process which occurs as part of viral mRNA translation which allows expression of a downstream open reading frame (ORF) in a dicistronic mRNA. In this process, ribosomes translate the upstream ORF but following termination, a proportion of 40S subunits remain tethered to the mRNA and go on to re-initiate translation at the start codon of the downstream ORF.

Identifier: GO:0075525
Synonyms: termination reinitiation involved in viral translation; viral translation involving termination re-initiation; viral translation involving termination-reinitiation; viral translation involving translational stop-start
Parent terms: is a viral process; part of viral translation
Aspect: biological process
Evidence codes: IEA electronic annotation; ISO sequence orthology

Genes annotated directly (5):
- Eif3a (eukaryotic translation initiation factor 3, subunit A): involved in, IEA; ISO
- Eif3b (eukaryotic translation initiation factor 3, subunit B): involved in, ISO
- Eif3d (eukaryotic translation initiation factor 3, subunit D): involved in, IEA; ISO
- Eif3g (eukaryotic translation initiation factor 3, subunit G): involved in, ISO
- Eif3l (eukaryotic translation initiation factor 3, subunit L): involved in, ISO
